microRNA set: sulfate binding (GO:0043199)
Species: Rattus norvegicus
Database: miEAA, GO Annotations indirect mature

microRNAs (2):
rno-miR-146a-5p rno-miR-29a-3p
